Organism: Caenorhabditis elegans
Source: ChIP-Atlas target genes
Method: ChIP-seq peaks within 5 kb of the transcription start site, averaged over public experiments; at most 1,000 genes are listed

Genes ranked by mean peak score (333):
F52G2.3, lgx-1, C54G7.1, clc-22, Y14H12A.1, dnc-6, Y54E10A.10, 2L52.1, pef-1, fbxa-55, Y48D7A.1, Y41G9A.6, nlp-46, lgmn-1, T28H10.2, nlp-56, Y57G11C.8, Y57G11C.1130, nas-6, fbxa-190, F56C3.7, str-222, str-221, Y46H3D.1, Y50D4B.2,
srv-22, srv-21, srv-19, C24H10.4, C24H10.3, idpp-2, set-15, nhr-104, R11E3.1, vha-7, C26H9A.3, nas-30, srz-32, grd-3, grd-13, C04C3.7, B0403.6, npr-30, fbxa-6, cTel54X.2, ssp-36, msp-79, prhg-1, hex-5, srh-209,
Y51A2B.9, Y51A2B.16, C55C3.8, frm-5.2, nsph-3.1, Y69E1A.1, ZK1025.8, ZK1025.2, nhr-259, sri-63, cTel55X.1, btb-17, ZK1086.3, ZK1086.2, F39E9.14, Y43F8B.2, Y14H12A.2, tbb-4, memb-1, trf-2, lgc-26, ule-5, Y62H9A.8, Y62H9A.7, wve-1,
cpn-3, R06C1.4, Y46G5A.39, Y80D4G.2, R13A5.11, nhr-244, Y73F4A.2, Y73F4A.1, gei-1, egas-3, egas-1, col-42, clec-9, fbxa-169, C31C9.9, vha-19, Y55H10A.2, unc-30, tmed-13, best-2, acr-25, Y73B6BL.27, B0564.2, H19J13.2, C04B4.6,
C04B4.1, alg-2, srsx-25, Y62E10A.3, W02A2.8, srg-34, srxa-8, srd-43, srd-42, haf-7, srt-28, C24B9.3, Y106G6E.4, sre-47, Y39G8B.9, Y39G8B.13, Y39G8B.10, cyp-33C9, Y73C8C.4, nas-29, F58A6.5, F58A6.1, fbxb-99, Y8A9A.2, tbx-38,
srd-74, C24H11.5, C24H11.2, C24H11.1, fbxc-23, csp-1, csc-1, asna-1, Y102F5A.1, che-10, str-66, Y49G5A.1, pudl-1, clec-80, Y54G2A.48, Y20C6A.4, pudl-2, Y119C1B.3, fbxa-75, fbxa-35, fbxa-28, K08D8.6, K08D8.12, K08D8.11, K08D8.1,
Y81B9A.2, Y81B9A.1, stha-3, pot-3, Y7A5A.7, clec-47, mpz-6, arrd-2, Y51B9A.6, Y51B9A.5, msp-51, msp-113, ZK354.7, ZK354.6, Y34F4.3, clc-23, ZC334.7, Y71A12B.12, str-244, nssp-50, srb-16, ttr-17, pes-10, lgc-35, Y81B9A.3,
dbd-18, acd-5, srz-9, fbxa-208, srj-6, srh-246, srh-245, F31F4.17, Y119C1B.11, Y46G5A.28, tyr-5, scrm-2, ZK1053.2, ZK1053.1, Y47H10A.5, Y47H10A.4, Y47H10A.3, idpb-3, C04G6.6, C04G6.2, C04G6.13, idpb-1, clec-50, clec-49, W04E12.9,
Y14H12B.2, Y14H12B.1, vet-6, lec-4, gmeb-3, Y61B8B.3, F31E9.6, srv-14, clec-135, C16A11.7, ets-10, cka-2, C52B9.19, Y57G11C.51, plep-1, nxnr-1, nlp-55, Y57E12B.4, C44F1.1, fbxa-77, fbxa-76, mys-2, glb-11, Y1A5A.1, C36E8.6,
ceh-76, Y97E10AL.1, efhc-1, F20B10.3, sdz-19, pqn-21, M01E5.2, H09F14.1, txt-14, ceh-90, Y75D11A.6, Y51A2D.13, natb-1, F10E7.2, F10E7.1, nas-28, ZK380.2, scl-19, asp-19, asp-18, ugt-24, clec-163, C49A9.6, C49A9.5, C49A9.10,
Y51B9A.7, tir-1, mihp-1, Y60A9.3, C01A2.1, nst-1, mrpl-10, cct-4, gst-11, vep-2, srbc-19, mrpl-55, madd-2, dpm-1, Y66H1A.8, Y95D11A.1, acr-12, R01E6.5, F18H3.4, rgs-8.2, rgs-8.1, fbxa-41, fbxa-40, Y54B9A.1, C24A3.4,
C24A3.2, C24A3.1, str-52, srbc-20, F22F7.12, C45H4.21, C45H4.13, fbxa-221, elk-2, Y73B3A.4, pes-2.2, pes-2.1, T13G4.4, T13G4.1, C46H3.1, C53C11.4, srbc-3, arrd-18, thoc-5, srbc-27, T27C5.10, catp-1, Y23H5B.8, Y23H5B.3, glr-5,
ZC178.2, Y65B4A.9, gtnt-50, Y18H1A.11, K09E9.4, K08E7.8, K08E7.6, anoh-1, Y43F4A.4, Y43F4A.3, arrd-1, T04B8.5, Y58A7A.2, Y58A7A.1, lipl-6, Y57E12B.10, W05H12.4, Y95D11A.5, Y32F6A.5, str-115, clec-223, clec-222, lgc-27, Y53G8AR.1, T04B8.1,
nssp-40, Y73B6BL.270, fmo-2, R102.1, K08C7.6, K08C7.4, unc-87, rom-3

Factor: sptf-1 (Specificity protein transcription factor 1)
